Gene set: LNC-LBCS
Species: Homo sapiens
Database: Enrichr library lncHUB lncRNA Co-Expression
Set type: genes whose expression correlates most with the named gene across public RNA-seq samples
Resource: https://amp.pharm.mssm.edu/lnchub/

Genes (100):
- KIF9 (kinesin family member 9)
- DNAAF4 (dynein axonemal assembly factor 4)
- CYRIA (CYFIP related Rac1 interactor A)
- RGL3 (ral guanine nucleotide dissociation stimulator like 3)
- IFTAP (intraflagellar transport associated protein)
- IYD (iodotyrosine deiodinase)
- GAL3ST3 (galactose-3-O-sulfotransferase 3)
- KHDRBS2 (KH RNA binding domain containing, signal transduction associated 2)
- C16orf89 (chromosome 16 open reading frame 89)
- CIMIP6 (ciliary microtubule inner protein 6)
- GRAMD2B (GRAM domain containing 2B)
- WDR86 (WD repeat domain 86)
- TG (thyroglobulin)
- SNX5 (sorting nexin 5)
- TPMT (thiopurine S-methyltransferase)
- DUOX1 (dual oxidase 1)
- NT5C2 (5'-nucleotidase, cytosolic II)
- LCA5 (lebercilin LCA5)
- ZNF135 (zinc finger protein 135)
- RAB36 (RAB36, member RAS oncogene family)
- RCBTB1 (RCC1 and BTB domain containing protein 1)
- TPO (thyroid peroxidase)
- NALF2 (NALCN channel auxiliary factor 2)
- ZNF19 (zinc finger protein 19)
- TXNL1 (thioredoxin like 1)
- C16orf46 (chromosome 16 open reading frame 46)
- B9D1 (B9 domain containing 1)
- MDH1B (malate dehydrogenase 1B)
- STK33 (serine/threonine kinase 33)
- FOXE1 (forkhead box E1)
- LCN12 (lipocalin 12)
- CIMAP3 (ciliary microtubule associated protein 3)
- SLC26A4 (solute carrier family 26 member 4)
- ZBED2 (zinc finger BED-type containing 2)
- ZBTB4 (zinc finger and BTB domain containing 4)
- LIPG (lipase G, endothelial type)
- CFAP36 (cilia and flagella associated protein 36)
- CFAP91 (cilia and flagella associated protein 91)
- DRC11 (dynein regulatory complex subunit 11)
- NPHP1 (nephrocystin 1)
- HHEX (hematopoietically expressed homeobox)
- MTCH1 (mitochondrial carrier 1)
- INPP5J (inositol polyphosphate-5-phosphatase J)
- PAX8 (paired box 8)
- USP54 (ubiquitin specific peptidase 54)
- CPQ (carboxypeptidase Q)
- KCNJ16 (potassium inwardly rectifying channel subfamily J member 16)
- ATP13A4 (ATPase 13A4)
- FAM167A (family with sequence similarity 167 member A)
- PLPP3 (phospholipid phosphatase 3)
- DRC3 (dynein regulatory complex subunit 3)
- LPCAT2 (lysophosphatidylcholine acyltransferase 2)
- ARMCX2 (armadillo repeat containing X-linked 2)
- HIRA (histone cell cycle regulator)
- NME5 (NME/NM23 family member 5)
- BBS1 (Bardet-Biedl syndrome 1)
- WDR19 (WD repeat domain 19)
- ADIG (adipogenin)
- CNNM2 (cyclin and CBS domain divalent metal cation transport mediator 2)
- MUC15 (mucin 15, cell surface associated)
- TMEM50B (transmembrane protein 50B)
- NKX2-1 (NK2 homeobox 1)
- TSHR (thyroid stimulating hormone receptor)
- C22orf39 (chromosome 22 open reading frame 39)
- ZSCAN18 (zinc finger and SCAN domain containing 18)
- FSCN2 (fascin actin-bundling protein 2, retinal)
- IQUB (IQ motif and ubiquitin domain containing)
- SLC26A7 (solute carrier family 26 member 7)
- RAPGEF3 (Rap guanine nucleotide exchange factor 3)
- CCDC187 (coiled-coil domain containing 187)
- SPA17 (sperm autoantigenic protein 17)
- PDE8B (phosphodiesterase 8B)
- AFAP1L2 (actin filament associated protein 1 like 2)
- CFAP70 (cilia and flagella associated protein 70)
- PPP1R13B (protein phosphatase 1 regulatory subunit 13B)
- C10orf95 (chromosome 10 open reading frame 95)
- ENTREP1 (endosomal transmembrane epsin interactor 1)
- SPACA9 (sperm acrosome associated 9)
- ST6GAL2 (ST6 beta-galactoside alpha-2,6-sialyltransferase 2)
- FANK1 (fibronectin type III and ankyrin repeat domains 1)
- GLIS3 (GLIS family zinc finger 3)
- TSGA10 (testis specific 10)
- PPIL6 (peptidylprolyl isomerase like 6)
- SMAD9 (SMAD family member 9)
- MGAT4C (MGAT4 family member C)
- RAB11B (RAB11B, member RAS oncogene family)
- MORN2 (MORN repeat containing 2)
- IFT22 (intraflagellar transport 22)
- SLC25A29 (solute carrier family 25 member 29)
- DIO2 (iodothyronine deiodinase 2)
- PBXIP1 (PBX homeobox interacting protein 1)
- ID4 (inhibitor of DNA binding 4)
- ZNF487 (zinc finger protein 487)
- SLC39A10 (solute carrier family 39 member 10)
- SNX1 (sorting nexin 1)
- KLHL14 (kelch like family member 14)
- RSPH6A (radial spoke head 6 homolog A)
- TRMT9B (tRNA methyltransferase 9B (putative))
- EFCAB6 (EF-hand calcium binding domain 6)
- IFT140 (intraflagellar transport 140)
